NR5A2 (nuclear receptor subfamily 5 group A member 2)
Homo sapiens, ChEA3 tissue library, urinary

Content: genes co-expressed with the factor in samples of this tissue

Co-expressed genes (300):
LY9 RASGRP3 ZC3H12D TTLL7 RORB METTL22 LETM2 CD226 VSIG1 NLRP12 CYP2B7P DAND5 ADGRD2 ASB18 IZUMO2 HAMP FCRL2 KLHL6 TBC1D27P RP11-77H9.1 ABHD1 IARS2P1 RP11-44F14.1 SLC19A4P FCAR
APOC1P1 TMEM239 RP11-226E21.4 MTND2P12 HMGB1P8 CTD-3006G17.2 AMD1P4 ATP6V0A2 TCEANC RP11-820K3.3 PMCHL1 CSF2RA PRR23C CDH18 GABPB2 MORN3 BEND2 TERB1 FLJ42102 AC105339.1 STMND1 GTF2IP11 ELOCP33 DNAAF6 GFI1B
PRR27 FAM178B P2RX5-TAX1BP3 PTGES3L CCDC81 CA6 CRX AGO3 RP11-805L22.2 CTRC IL40 RP11-310N16.1 ZNF70 RP3-499B10.3 PUS10 RP11-286N22.8 KCNA7 MTND1P10 AP006285.1 AP006285.2 CCDC158 CFAP97D1 USHBP1 OR7D2 ZBTB25
CCL16 NCMAP RAD51D RP11-809N15.3 DNAJC5B CIMIP5 AC111200.2 AKR1D1 CCDC27 MYO18A RP11-483G21.3 ZNF674 RP1L1 IL12RB1 TCEANC2 MTO1 TERB2 PRXL2C ZSCAN22 SLC36A3 NLRC3 LRCH3 GMEB1 ZBTB8B RFTN2
CEACAM8 FRRS1L MAP3K19 CTD-2521M24.4 ETF1P2 ZNF843 RPS6P20 LRRC37A5P RP5-961K14.2 ZNF382 ZNF483 RP11-597D13.7 CD160 OTUD6A UQCRHL OR51E2 C5AR2 ASZ1 C1orf141 CIROZ CIBAR1P2 RBM22P2 LRRC36 TRAPPC2 PAPOLG
ZBTB8A PSMD10P2 BCL2L14 CPT1C IZUMO1 ZNF556 ZNF490 LAT2 AC010287.1 NIM1K RP11-270M14.1 LIPT1 PABIR3 FBXO48 CA5A PLA2G2D LRRD1 ZNF383 FBXO36 ARL11 AC016712.1 CASP16P RP13-130D24.1 C1orf167 SPRED3
RP11-586D19.1 KCTD19 C2orf81 RP11-229P13.2 WDR31 ZNF713 ZNF716 AL354828.1 GRM6 KLHL33 FBXO43 ARHGAP42P4 BRDT SLC5A5 AL360294.1 TLCD2 ART3 VENTXP4 SPATA21 RP5-859M6.1 IL12RB2 GPR12 DRC8 NUP210L PRSS40A
INPP5B CEP76 HOATZ IDO2 RP11-386I23.1 SPN DRAXIN DFFB BCAS4 MTPAP XPNPEP3 IHO1 RP11-44D5.1 GPR82 PLA2G4C EIF3EP2 YWHAQP5 CIDECP1 SEH1L SNIP1 FBXL20 TAF8 SPATA31C1 AC005176.2 DUSP28
MS4A10 TRPC5 RP11-570L14.1 TSLIG3C ISLR2 FERRY3 SLC26A8 TBXA2R SLC24A4 CDHR4 DNAAF1 MRPS17P1 SLC9B1 FAM221A KCNMB1 CHST12 PSPN TYW5 POLN SLC13A5 RP11-58E21.1 AP1M1 RP4-701O16.5 CD300LG ZNF829
TSPAN10 ZNF639 RP11-1016B18.1 ZNF557 EFCAB11 CCDC38 HINFP A1BG C9orf85 DMC1 RP11-597G23.1 CIART GLRA1 PRND PLA2G2C DAPK2 MDS2 RNF115 DDX50P1 RP1-34L19.1 FLT3LG RSPH10B2 KIR3DX1 DZANK1 TMEM236
SV2C SVOP PNLIPRP1 AC110926.4 CCDC141 MPIG6B THAP6 SPP2 CTD-2206N4.4 OPRD1 AP5S1 LA16C-431H6.6 PCSK7 AC010886.2 C3orf62 IGHVII-20-3 WFDC8 ZDHHC24 C6orf141 RP11-333E13.4 RP11-266I3.1 AGBL4 PCDHA9 NSRP1 DNAH2
PADI4 NT5DC3 CTB-134H23.3 PNLIPP1 IMPG2 PANO1 PRAM1 COX6B2 SAG FAM131A CEP126 PRR19 SLC35E3 ATP8B3 STKLD1 PDE12 ARL5C RP13-198D9.4 CFAP107 ZNF774 SLC25A53 METTL2B LPO SSTR2 ZBTB3
